Transcription factor: ZNF24 (zinc finger protein 24)
Species: Homo sapiens
Database: ChEA3, Enrichr query co-occurrence library
Content: the 300 genes that most often appear with the factor in gene lists submitted for enrichment analysis

Co-occurring genes (299):
NCOA3 CTDSP2 PDPK1 EGR1 SLC38A2 STAG2 MATR3 SMAD4 EPRS1 HNRNPU BCLAF1 ZNF148 HSP90AA1 YWHAZ SRCAP TRAF3 KLF6 ATRX ERBIN BHLHE40 ARID5B KIF5B EIF5 MRPS7 PTEN
DNAJA1 DDX5 TNPO1 NIPBL DDX3X PIK3R1 DDX17 TXNIP PHIP SYNCRIP TCF7L2 BBX LCOR LRIG1 VIM HMGB1 ARID2 IGF1R POLR1G JUN PUM2 NFE2L2 MCL1 EFNA2 MBNL1
SCAF11 ZFP36L1 NR3C1 SMAD2 HOOK1 CREB1 HSPA8 HNRNPA2B1 IL6ST TOP2B HOOK2 SP1 PRNP AFF4 MED13 PRP4K CELSR1 PPP1CB CHD9 TCF12 DDR2 PXDN SMAD5 SFPQ HIPK2
SMARCA5 ZEB1 FOS INSL6 ACTB TIA1 ROCK1 XPO1 CSNK1A1 NEK7 FUBP1 G3BP2 RO60 POLR1B FEM1C SMC3 PJA2 HSPH1 WNK1 RAD21 SRSF3 DST GNPDA1 TBL1XR1 CLTC
CLIC4 ZNF638 ARHGAP5 ARID4B KTN1 HNRNPH1 MYC PLPPR3 SP3 DICER1 CBX5 IQGAP1 HSP90AB1 SERBP1 KPNB1 SF3B1 TRIM33 SOX4 EIF4A2 BRD2 RBM39 UBE3A PKN1 EIF4G2 MAT2A
BPTF OSBPL8 TMPO CHD1 NUFIP2 LPP AHNAK CDK6 SIRT1 MSH6 PNISR ITGB1 COLEC11 LUC7L3 HIF1A CALM1 PBRM1 KLHL24 CPEB4 PRKAR1A SPTBN1 CDKN1A SRSF6 RDX VEZF1
NFIB ID2 SLC38A1 FXR1 RANBP2 CANX TSC22D1 NAP1L1 ZMYM2 BRIP1 UBE2D3 ARID1A HNRNPDL RHOBTB3 GALNT1 BCL2 PDLIM5 EEF1A1 AZIN1 RNF138 KRAS BZW1 NUCKS1 CSDE1 DEK
PDS5B USP47 RORA RHOB PTP4A1 NUCLEOLIN IVNS1ABP MCM2 ZNF292 FOXO3 BRWD1 CEP350 HSP90B1 DHX15 ARPP19 SON ZFAND5 BAZ2B ADNP MBD1 IREB2 DPYSL2 TOP1 SET CAPRIN1
PSIP1 HNRNPR RB1CC1 DDX6 ITM2C RBPJ DDX21 PAFAH1B1 CD164 SRSF7 HSPA5 FNDC3A PDCD4 PIGU PRKCSH KLF3 ETNK1 PPP1R12A EP300 OGA QKI PAPOLA CCND1 IRS2 BTG1
YY1 H3-3B TPR PRPF40A MRPS12 TSC22D3 GNA13 ANKRD12 TUBB2A YES1 AURKB DDIT4 SPAG9 ZEB2 PIK3C2A SMARCC1 HNRNPA3 CDC42 MAP4K5 SUZ12 NRIP1 CTNNB1 JMJD1C CCNG1 MIB1
CHD6 MIER1 CLOCK NR2F2 DLEC1 TAOK1 HSPA9 CDC50A SKIL PTP4A2 TEAD1 NCOR1 SRSF1 NFKBIA MKLN1 ATM TOB1 MAPK1 STAT3 HSPD1 CBX3 SQSTM1 GSK3B ZKSCAN1 RSBN1
TUBA1A USP1 GMFB SUB1 ZFP36L2 CD44 ANP32B PITRM1 MDM2 PNN ZMYND11 MBNL2 PCF11 APPBP2 TFRC DUSP12 PARP1 TGFBR1 MTF2 PMEPA1 APP JUND ANP32E RSF1
